# heart development

Organism: Rattus norvegicus
Source: Gene Ontology annotations
Aspect: biological process
Further genes annotated only to more specific terms: 348
Evidence codes: IBA biological aspect of ancestor; IDA direct assay; IEA electronic annotation; IEP expression pattern; ISO sequence orthology; ISS sequence or structural similarity; NAS non-traceable author statement; TAS traceable author statement

The process whose specific outcome is the progression of the heart over time, from its formation to the mature structure. The heart is a hollow, muscular organ, which, by contracting rhythmically, keeps up the circulation of the blood.

Genes annotated directly (80):
- Tgfbr1 (transforming growth factor, beta receptor 1): acts upstream of or within, ISO | involved in, ISS; IBA
- Hif1a (hypoxia inducible factor 1 subunit alpha): involved in, IEP PMID:9398602
- Map2k3 (mitogen activated protein kinase kinase 3): involved in, IEP PMID:9779826
- Pkd1 (polycystin 1, transient receptor potential channel interacting): acts upstream of or within, ISO | involved in, IEA; ISO
- Pcna (proliferating cell nuclear antigen): involved in, IEP PMID:12389741
- Tgfb2 (transforming growth factor, beta 2): acts upstream of or within, ISO | involved in, ISS; IBA; ISO
- Vdr (vitamin D receptor): involved in, IEP PMID:12107506
- Pam (peptidylglycine alpha-amidating monooxygenase): involved in, IEP PMID:9441675
- Eif4g2 (eukaryotic translation initiation factor 4, gamma 2): involved in, IEP PMID:10471355
- Rapgef4 (Rap guanine nucleotide exchange factor 4): involved in, IEP PMID:18697745
- Adap2 (ArfGAP with dual PH domains 2): involved in, ISS; IBA; ISO
- Ppara (peroxisome proliferator activated receptor alpha): involved in, IEP PMID:15754086
- Tbx5 (T-box transcription factor 5): acts upstream of or within, ISO | involved in, ISS; ISO
- Aplnr (apelin receptor): involved in, ISS; IBA
- Oxtr (oxytocin receptor): involved in, IEP PMID:15316117
- Daw1 (dynein assembly factor with WD repeats 1): acts upstream of or within, ISO | involved in, IEA
- Ppard (peroxisome proliferator-activated receptor delta): involved in, IEP PMID:15754086
- Rbfox2 (RNA binding fox-1 homolog 2): involved in, IEP PMID:24151077
- Cox17 (cytochrome c oxidase copper chaperone COX17): involved in, IEP PMID:11054125
- Cdkl1 (cyclin dependent kinase like 1): involved in, IEP PMID:9620176
- Pdlim5 (PDZ and LIM domain 5): involved in, NAS PMID:10833443; IBA
- Htr2b (5-hydroxytryptamine receptor 2B): acts upstream of or within, ISO | involved in, IEA
- Sri (sorcin): involved in, IEP PMID:9668070
- Mre11 (MRE11 double strand break repair nuclease): involved in, IEP PMID:10908350
- Epas1 (endothelial PAS domain protein 1): involved in, IEP PMID:9398602
- Slc25a4 (solute carrier family 25 member 4): involved in, IEP PMID:12676547
- Raf1 (Raf-1 proto-oncogene, serine/threonine kinase): involved in, IEP PMID:9779826
- Rxrg (retinoid X receptor gamma): involved in, IEP PMID:10328854
- Myl2 (myosin light chain 2): acts upstream of or within, ISO | involved in, ISS; IBA; ISO
- Oxt (oxytocin/neurophysin I prepropeptide): involved in, IEP PMID:15316117
- Kdm6b (lysine demethylase 6B): involved in, IBA; IEA
- Prkg1 (protein kinase cGMP-dependent 1): involved in, IEP PMID:2792381
- Mmp9 (matrix metallopeptidase 9): involved in, IDA PMID:12061388; IEA
- Fto (FTO, alpha-ketoglutarate dependent dioxygenase): involved in, IEP PMID:36426889
- Il1a (interleukin 1 alpha): involved in, IEP PMID:1297459
- Nppb (natriuretic peptide B): involved in, IEP PMID:8027030
- Ifitm1 (interferon induced transmembrane protein 1): involved in, IEP PMID:22021094
- Cacybp (calcyclin binding protein): involved in, IEP PMID:16440310; IBA
- Ptn (pleiotrophin): involved in, IEP PMID:17925408
- Cs (citrate synthase): involved in, IEP PMID:14984324
- Tab2 (TGF-beta activated kinase 1/MAP3K7 binding protein 2): involved in, ISS; IBA; IEA; ISO
- Adipor2 (adiponectin receptor 2): involved in, IEP PMID:15754086
- Casp8 (caspase 8): acts upstream of or within, ISO | involved in, ISS; ISO
- Ifitm2 (interferon induced transmembrane protein 2): involved in, IEP PMID:22021094
- Tert (telomerase reverse transcriptase): involved in, IEP PMID:9344766
- Mical2 (microtubule associated monooxygenase, calponin and LIM domain containing 2): involved in, ISS
- Cad (carbamoyl-phosphate synthetase 2, aspartate transcarbamylase, and dihydroorotase): involved in, IEP PMID:14160653
- Mmp2 (matrix metallopeptidase 2): involved in, IDA PMID:12061388; IEA
- Oxct1 (3-oxoacid CoA transferase 1): involved in, IEP PMID:5166591
- Ckmt2 (creatine kinase, mitochondrial 2): involved in, IEP PMID:8086475
- Ascl1 (achaete-scute family bHLH transcription factor 1): involved in, IEP PMID:11803116
- Mef2c (myocyte enhancer factor 2C): acts upstream of or within, ISO | involved in, IEP PMID:15486975; IBA; ISO
- Gja1 (gap junction protein, alpha 1): acts upstream of or within, ISO | involved in, IEP PMID:8944820; IEA; IBA; ISO
- Itga3 (integrin subunit alpha 3): involved in, IEP PMID:1835909
- Pparg (peroxisome proliferator-activated receptor gamma): involved in, IEP PMID:15754086
- Ifitm3 (interferon induced transmembrane protein 3): involved in, IEP PMID:22021094
- Hey2 (hes-related family bHLH transcription factor with YRPW motif 2): involved in, IEP PMID:10692439
- Rad50 (RAD50 double strand break repair protein): involved in, IEP PMID:10908350
- Popdc1 (popeye domain cAMP effector 1): involved in, ISS; IBA; ISO
- Gata4 (GATA binding protein 4): acts upstream of or within, ISO | involved in, TAS PMID:11994297; IEA
- Chrna3 (cholinergic receptor nicotinic alpha 3 subunit): involved in, IEP PMID:15549397
- Cacna1d (calcium voltage-gated channel subunit alpha1 D): involved in, IEP PMID:21378599
- Hand2 (heart and neural crest derivatives expressed 2): acts upstream of or within, ISO | involved in, IEP PMID:15486975; IBA
- Kcnab1 (potassium voltage-gated channel subfamily A regulatory beta subunit 1): involved in, IEP PMID:12652645
- Ppp2ca (protein phosphatase 2 catalytic subunit alpha): involved in, IEP PMID:9432115
- Smyd2 (SET and MYND domain containing 2): involved in, IEP PMID:20305823; IBA
- Tgfb1 (transforming growth factor, beta 1): involved in, IBA; IEA; ISO
- Nipbl (NIPBL, cohesin loading factor): acts upstream of or within, ISO | involved in, IEA
- Tfdp2 (transcription factor Dp-2): involved in, IEP PMID:12682052
- Sox17 (SRY-box transcription factor 17): involved in, IBA; IEA; ISO
- Adcy5 (adenylate cyclase 5): involved in, IEP PMID:19734365
- Flrt3 (fibronectin leucine rich transmembrane protein 3): involved in, ISS; IEA; ISO
- Sparc (secreted protein acidic and cysteine rich): involved in, IEP PMID:8287436
- Nppa (natriuretic peptide A): involved in, TAS PMID:15486975
- Smyd4 (SET and MYND domain containing 4): involved in, IBA; IEA; ISO
- Osr1 (odd-skipped related transcription factor 1): acts upstream of or within, ISO | involved in, ISS; ISO
- Gja5 (gap junction protein, alpha 5): involved in, IEP PMID:8944820; IBA
- Mmp13 (matrix metallopeptidase 13): involved in, IDA PMID:12061388
- Th (tyrosine hydroxylase): acts upstream of or within, ISO | involved in, IDA PMID:21280046; IEA
- Vldlr (very low density lipoprotein receptor): involved in, IEP PMID:12051760

Genes annotated directly: acts upstream of or within, ISO (185):
Heg1, Gab1, Vegfb, Vcam1, Pde2a, Nfatc4, Smad2, Pcdhac2, Gli3, Acadm, Ndst1, Lrrc25, Casp7, Robo1, Itga4, Foxp4, Pcdha5, Grk2, Sall4, Abcg2, Mdm2, Nkx2-6, Pcdha9, Tead1, Dnaaf3,
Pcdha1, Nrg1, Mrtfb, Prkdc, Eva1a, Fam3a, Odad3, Lrp1, Megf8, Calcrl, Kdm6a, Pbrm1, Ep300, Fgf19, Nrp1, Ctcf, Pcdha4, Abcc9, Adamts6, Acvr2b, Tnnt2, Drc1, Bmpr1a, Mib1, Ptcd2,
Tmem67, Tsc2, Txnrd2, Atm, Gjc1, Tnni3, Adam19, Myh10, Nodal, Smyd1, Pten, Uty, Hexim1, Foxj1, Bbs7, Rxra, Senp2, Ift88, Abcb1a, Ift140, Nfatc3, Ppp3cb, Id1, Ptprj, Pcdha6,
Pskh1, Mospd3, Ift25, Map2k1, Psen1, Ctnnb1, Pcdha3, Nrp2, Kif3a, Ift172, Epor, Hmga1, Pkd1l1, Gli2, Ncoa6, Pax3, Ap1b1, Pcdha8, Foxc1, Mgrn1, Shc1, Pitx2, Odad2, Dync2h1, Cplane1,
Pcdha10, Dnah5, Gna11, Alpk3, Lox, Smarca4, Sox18, Fgf8, Ptk7, Frem2, Erbb2, Casp3, Anks6, Mapk1, Id3, Pcdha12, Ovol2, Ciroz, Pcdha13, Sema3c, Ap2b1, Med12, Kctd10, Mterf4, Bmp4,
Srf, Ankrd11, Abcc2, Eng, Hdac9, Dnai1, Jmjd6, Large1, Foxp1, Naglu, Med1, Pcdha2, Tp53, Zfp36l1, Bmp10, Pcdha11, Kcnj8, Map2k5, C16h10orf71, Acan, Pcdhac1, Lcn10, Gys1, Agtr1a, Dag1,
Prkar1a, Nat8f5, Odad4, Tbc1d32, Pofut1, Irx4, Ift74, Cep290, Id2, Gnaq, Msx1, Mosmo, Rb1cc1, Lrp2, Asxl2, Cc2d2a, Mb, Dnah11, Crkl, Dvl2, Col6a1, Bicc1, Map2k2, Csrp3, Mixl1,
Vcan, Hdac5, Nfatc1, Fkrp, Sypl2, Tp53bp2, Ccdc39, Rps6ka2, Sod2, Pcdha7

Genes annotated directly: involved in, IEA (4):
- Ift122 (intraflagellar transport 122)
- Apela (apelin receptor early endogenous ligand)
- Ece2 (endothelin-converting enzyme 2)
- Tie1 (tyrosine kinase with immunoglobulin-like and EGF-like domains 1)

Genes annotated directly: involved in, ISO (29):
- Atf2 (activating transcription factor 2)
- Atf7 (activating transcription factor 7)
- Bcor (BCL6 co-repressor)
- Borcs8 (BLOC-1 related complex subunit 8)
- Cacna1c (calcium voltage-gated channel subunit alpha1 C)
- Cdkn1a (cyclin-dependent kinase inhibitor 1A)
- Cdkn1b (cyclin-dependent kinase inhibitor 1B)
- Col3a1 (collagen type III alpha 1 chain)
- Cripto (cripto, EGF-CFC family member)
- Ece1 (endothelin converting enzyme 1)
- Enpp1 (ectonucleotide pyrophosphatase/phosphodiesterase 1)
- Kcnq1 (potassium voltage-gated channel subfamily Q member 1)
- Mef2a (myocyte enhancer factor 2a)
- Mthfd1 (methylenetetrahydrofolate dehydrogenase, cyclohydrolase and formyltetrahydrofolate synthetase 1)
- Mthfd1-ps1 (methylenetetrahydrofolate dehydrogenase, cyclohydrolase and formyltetrahydrofolate synthetase 1, pseudogene 1)
- Nkx3-1 (NK3 homeobox 1)
- Pcsk5 (proprotein convertase subtilisin/kexin type 5)
- Pou4f1 (POU class 4 homeobox 1)
- Prickle1 (prickle planar cell polarity protein 1)
- Ptpn11 (protein tyrosine phosphatase, non-receptor type 11)
- Rbp4 (retinol binding protein 4)
- Ripply3 (ripply transcriptional repressor 3)
- Sox4 (SRY-box transcription factor 4)
- Stra6 (signaling receptor and transporter of retinol STRA6)
- Traf3ip2 (Traf3 interacting protein 2)
- Ttn (titin)
- Wdr11 (WD repeat domain 11)
- Wnk1 (WNK lysine deficient protein kinase 1)
- Zic3 (Zic family zinc finger 3)

Genes annotated directly: involved in, IBA (15):
Pdlim7, Bmp5, Bmp6, Prickle4, Pdlim1, Gja6, Fn1, Bmp7, Pdlim2, Acvrl1, Tgfb3, Mef2b, Asb2, Pdlim4, Popdc3

Genes annotated directly: acts upstream of or within, ISO | involved in, IBA (12):
Acvr1, Ccm2, Dnaaf4, Hand1, Hopx, Nek8, Pdlim3, Pkp2, Sox9, Tgfbr2, Zfpm1, Zfpm2

Genes annotated directly: involved in, IEA; ISO (11):
- Notch1 (notch receptor 1)
- Wnt3a (Wnt family member 3A)
- Fbn1 (fibrillin 1)
- Dzip1 (DAZ interacting zinc finger protein 1)
- Pou4f2 (POU class 4 homeobox 2)
- Tek (TEK receptor tyrosine kinase)
- Sh3pxd2b (SH3 and PX domains 2B)
- Foxf1 (forkhead box F1)
- Gata5 (GATA binding protein 5)
- Zdhhc16 (zDHHC palmitoyltransferase 16)
- Sall1 (spalt-like transcription factor 1)

Genes annotated directly: acts upstream of or within, ISO | involved in, ISO (9):
- Nkx2-5 (NK2 homeobox 5)
- Myocd (myocardin)
- Bmp2 (bone morphogenetic protein 2)
- Tbx1 (T-box transcription factor 1)
- Foxc2 (forkhead box C2)
- Rbpj (recombination signal binding protein for immunoglobulin kappa J region)
- Ednra (endothelin receptor type A)
- Adm (adrenomedullin)
- Edn1 (endothelin 1)

Genes annotated directly: involved in, ISS; ISO (7):
Akap13, Cited2, Ntrk3, Pdgfb, Ramp2, Smg9, Wt1

Genes annotated directly: acts upstream of or within, ISO | involved in, ISS (5):
- Isl1 (ISL LIM homeobox 1)
- Nf1 (neurofibromin 1)
- Cxadr (CXADR cell adhesion molecule)
- Shh (sonic hedgehog signaling molecule)
- Erbb4 (erb-b2 receptor tyrosine kinase 4)

Shown not to apply (1):
- Sox18 : acts upstream of or within, ISO

Identifier: GO:0007507
Parent terms: is a animal organ development; part of circulatory system development
Child terms with annotated genes: heart morphogenesis (291); endocardium development (12); heart valve development (88); endocardial cushion development (50); cardiac chamber development (208); adult heart development (20); embryonic heart tube development (91); cardiocyte differentiation (164); embryonic heart tube anterior/posterior pattern specification (3); atrioventricular canal development (12); cardiac muscle tissue development (223); pericardium development (21); heart growth (56); cell migration involved in heart development (18); coronary vasculature development (64); cell surface receptor signaling pathway involved in heart development (2); determination of heart left/right asymmetry (62); cardiac jelly development (3)
